GO term: deaminated glutathione amidase activity
Species: Saccharomyces cerevisiae S288C
Database: Gene Ontology annotations
Description: Catalysis of the reaction: N-(4-oxoglutarate)-L-cysteinylglycine + H2O = 2-oxoglutarate + L-cysteinylglycine.
Identifier: GO:0110050
Parent terms: is a hydrolase activity, acting on carbon-nitrogen (but not peptide) bonds, in linear amides
Aspect: molecular function
Evidence codes: IDA direct assay; IEA electronic annotation

Genes annotated directly (1):
- NIT2 (deaminated glutathione amidase): enables, IDA PMID:28373563; IEA
